F-36P
Homo sapiens, Enrichr library DepMap CRISPR GeneDependency CellLines 2023

Set type: genes whose CRISPR knockout reduces the fitness of a cancer cell line
Resource: https://depmap.org/

Genes (670):
AARS2 AASDHPPT ABHD11 ACTR5 ADAT2 ADAT3 ADSS2 AIFM1 AK2 AMBRA1 ANAPC13 ANKRD11 ANKRD49 ANKRD65 ANTXRL ARHGAP27 ARID2 ARTN ASF1A ATAD5 ATIC ATP13A1 ATP1B3 ATP5PF ATXN10
ATXN2 AURKAIP1 AXL BAG6 BAZ1B BCS1L BOLA3 BORCS8 BRD1 BRWD1 BTAF1 C19orf25 C1QBP C9orf78 CAB39 CACNB3 CAD CAMLG CAND1 CARS2 CASC3 CBFB CBLL1 CCDC12 CCDC47
CCDC6 CCDC77 CCNC CCND3 CCNL2 CCNT1 CD2BP2 CDC25A CDIN1 CDK13 CDK6 CDS2 CENPO CENPP CEP43 CEPT1 CERS2 CFDP1 CHCHD3 CHD7 CHKA CIRSR CIT CITED2 CLPP
CLPX CMAS CMIP CMTR2 COA3 COA5 COA6 COA7 COASY COG4 COG5 COG6 COG7 COIL COMMD6 COQ2 COX10 COX11 COX14 COX18 COX19 COX4I1 COX5B COX6B1 COX6C
COXFA4 CPAMD8 CPNE7 CTDNEP1 CTDSP1 CTRB2 CUL7 CWC25 CXCL2 CXXC1 CYC1 CYP2A13 DARS2 DAZAP1 DCAF15 DCPS DDN DERL2 DGKD DGKZ DHODH DHX30 DHX35 DHX40 DICER1
DLD DLGAP5 DLST DMXL1 DNAAF5 DNAJC19 DNLZ DOCK6 DOLK DOT1L DPH1 DPY30 DYRK1A EARS2 EBI3 EDC4 EED EEF1E1 EEFSEC EGR2 EHMT2 ELAVL1 ELF2 EMC1 EMC4
EMC6 ENO1 ENPP7 EPC1 ERAL1 ERCC4 ESRRA EXOC2 EXOC7 EXOC8 EZH2 FAM50A FARS2 FASTKD5 FBXO11 FBXO28 FDFT1 FH FIGNL1 FIRRM FLCN FLII FLVCR1 FPGS FRG2C
FURIN GAB2 GADD45GIP1 GALP GART GATA1 GATAD2A GATB GATC GCLC GCSH GFM1 GFM2 GLRX5 GMNN GNB1 GNE GNPNAT1 GOLGA8M GOLGA8N GPATCH1 GPI GRK2 GRK6 GRSF1
GTPBP10 GTPBP8 GTSE1 H2AC7 H2AC8 H2BC14 H2BC3 H3-4 H3C10 H3C11 H3C2 H3C3 H3C4 H3C7 H4C5 H4C9 HADHA HAPSTR1 HARS2 HDAC7 HDGFL2 HECTD1 HEMK2 HIC2 HK2
HMGN1 HNRNPA1 HNRNPA1L2 HNRNPD HNRNPF HOXD13 HSD17B10 HSP90AA1 HSP90AB1 IBA57 IDH3A IER3IP1 IFITM2 IGF1R IMMT IMPDH2 INTS14 INTS15 IPPK IRS2 ISCA1 JADE1 JMJD6 KAT2A KAT7
KCNA10 KCNJ4 KCTD5 KDM8 KEAP1 KGD4 KHDRBS1 KIAA2013 KIF14 KIFBP KLF1 KLF16 KMT2D KPNA6 KRTAP10-9 KRTAP19-3 KRTAP4-3 KRTAP5-1 KRTAP5-3 LAGE3 LAMTOR4 LARS2 LCA5L LCE3C LDB1
LENG8 LIAS LIG3 LIPT1 LMNA LMO2 LRRC37A3 LSM12 LUC7L2 LYSET MALSU1 MANF MAP2K2 MAPK6 MAPKAPK5 MBD3 MDK MECR MED10 MED13L MED15 MED19 MED23 MED24 MEF2C
MERTK METTL1 METTL17 METTL5 MICOS10 MICU1 MIIP MIMS1 MIOS MIPEP MIX23 MPV17L2 MRE11 MRM2 MRM3 MRPL12 MRPL13 MRPL15 MRPL16 MRPL17 MRPL2 MRPL20 MRPL22 MRPL23 MRPL24
MRPL28 MRPL3 MRPL40 MRPL42 MRPL44 MRPL46 MRPL47 MRPL48 MRPL50 MRPL51 MRPL52 MRPL54 MRPL58 MRPS15 MRPS17 MRPS18B MRPS2 MRPS25 MRPS26 MRPS27 MRPS28 MRPS31 MRPS33 MRPS35 MRPS6
MRPS7 MSL1 MT1G MT2A MTA2 MTERF3 MTFMT MTG1 MTHFD1 MTIF2 MTO1 MTRF1L MTRFR MYB MYBL2 MYO1H MYO9B NAA30 NAA35 NACC1 NAMPT NANS NARS2 NCDN NCOR1
NDE1 NDUFA13 NDUFA2 NDUFA6 NDUFA8 NDUFA9 NDUFAF3 NDUFB4 NDUFB5 NDUFB8 NDUFS1 NDUFS2 NDUFS3 NDUFS7 NDUFV2 NFE2L3 NFU1 NGRN NIPBL NME2 NMNAT1 NOA1 NOSIP NPEPPS NR2C2AP
NR5A1 NSMCE1 NSMCE2 NSRP1 NSUN4 NUP58 NWD1 OGA OLFML3 OR10C1 OR2T2 OR4C46 OST4 OTUD5 OXSM PACS1 PACSIN3 PAGR1 PALB2 PARS2 PAXIP1 PC PDS5A PET100 PET117
PFAS PFKM PGLS PGM3 PGP PHF12 PIGH PLA2G12A PLEKHM1 PLG PMM2 PMVK PNKP PNRC2 POLR1G POU2F1 PPA2 PPARGC1B PPCDC PPCS PPIH PPM1D PPM1G PPP2R2A PPP6R3
PRAMEF20 PRDM10 PRDX2 PRKRIP1 PRORP PRPF39 PRR30 PTBP1 PTCD1 PTP4A2 PTTG1 QRSL1 RAB10 RAB40C RAB7A RABIF RAD51B RAF1 RANBP1 RARS2 RBM18 RBM5 RC3H1 RCC1L RCOR1
REXO2 RFK RFWD3 RFX1 RHOA RICTOR RMND1 RND1 RNF168 RNF40 RPIA RPL41 RPP25L RPS6KB1 RPUSD3 RPUSD4 RRAGC RSRC2 RTRAF RTTN RUNX1 SAMD4B SAMHD1 SAP130 SCAF1
SCAF11 SCAF4 SCAF8 SCNM1 SCO1 SCO2 SCRT1 SCYL1 SDHA SDHAF2 SDHB SEC23B SEC62 SEPHS2 SEPSECS SERF2 SET SETD1B SETD2 SETD5 SETDB1 SHE SHLD2 SHOC2 SINHCAF
SLC16A1 SLC20A1 SLC25A19 SLC25A26 SLC2A1 SLC30A9 SLC35A1 SLC38A2 SLC39A13 SLC3A2 SLC4A5 SLC4A7 SLC52A2 SLC5A6 SLC7A1 SLIRP SLX4 SLX9 SMARCC1 SMARCD1 SMIM3 SMIM7 SNRPA SOS1 SPAG5
SPI1 SPPL3 SREK1 SRSF9 SSBP1 SSBP3 SSR2 ST3GAL3 STAG2 STK11 STX4 STXBP3 SUPT20H SUZ12 SVBP SYNCRIP TACC3 TAF13 TAF5L TAF6L TAFAZZIN TCERG1 TEDC1 TEFM TFAP4
TFB1M THOC6 THRAP3 TIMM8A TIMMDC1 TKT TMEM119 TMEM208 TMX2 TNPO1 TOR1AIP2 TPK1 TPRKB TRAF2 TRAF3 TRAPPC2L TRIM71 TRIP12 TRIR TRIT1 TRMT1 TRMT10C TRMT61A TRNAU1AP TRUB2
TSC22D2 TSC22D4 TTC14 TUBD1 TUBE1 TWNK UBA5 UBAP2L UBE2A UBE2S UBR5 UCHL3 UCHL5 UGP2 UMPS UNC50 UPF3B UQCR10 UQCRB UQCRQ USB1 USE1 USP18 UTP14A VAPA
VEZT VKORC1L1 VOPP1 VPS16 VPS29 VPS36 VPS39 VPS4A VTCN1 WAPL WARS2 WDR20 WDR4 WDR48 WDR59 WDR81 WDR83OS WDR86 XPNPEP3 XRCC2 YEATS2 YIPF5 YJEFN3 YME1L1 ZBTB2
ZC3H13 ZC3H3 ZEB2 ZFC3H1 ZFP91 ZFPM1 ZMIZ1 ZMYND8 ZNF217 ZNF273 ZNF281 ZNF486 ZNF592 ZNF687 ZNF700 ZNF730 ZNF91 ZNF98 ZNHIT1 ZRANB2
